Organism: Mus musculus (genes given as human orthologs)
Source: Harmonizome dataset MPO Gene-Phenotype Associations
Set type: phenotype
Association: gene-phenotype associations from phenotyping studies of knockout mice
Measurement: association by various assays depending on phenotype

Genes (13):
CNGA2, CNTN4, DLX5, EBF2, GLI3, KLF7, LGALS1, NPC1, PAX6, SH2D3C, ZEB1, ZIC3, ZNF423

Gene set: abnormal olfactory nerve morphology
any structural anomaly of the first cranial nerve, which conveys the sense of smell (Mammalian Phenotype Ontology, MP_0005236)
Link: http://www.informatics.jax.org/searches/Phat.cgi?id=MP:0005236
